GO term: RNA polymerase II C-terminal domain binding
Species: Candida parapsilosis CDC317
Database: Gene Ontology annotations
Description: Binding to the C-terminal domain (CTD) of the largest subunit of RNA polymerase II. The CTD is comprised of repeats of a heptapeptide with the consensus sequence YSPTSPS. The number of repeats varies with the species and a minimum number of repeats is required for RNAP II function.
Identifier: GO:0099122
Synonyms: RNAP II C-terminal binding
Parent terms: is a RNA polymerase II complex binding
Aspect: molecular function
Evidence codes: IEA electronic annotation

Genes annotated directly (2):
- CGT1 (mRNA guanylyltransferase): enables, IEA
- CPAR2_303370 (Nrd1 complex RNA-binding subunit): enables, IEA
